Organism: Homo sapiens
Source: miEAA, NPInter mature

microRNAs (45):
hsa-miR-302d-3p, hsa-miR-103a-2-5p, hsa-miR-520a-5p, hsa-miR-424-5p, hsa-miR-338-3p, hsa-miR-665, hsa-miR-130b-3p, hsa-miR-31-5p, hsa-miR-4295, hsa-miR-302b-3p, hsa-miR-3666, hsa-miR-193b-3p, hsa-miR-520e-3p, hsa-miR-182-3p, hsa-miR-149-3p, hsa-miR-16-1-3p, hsa-miR-27b-3p, hsa-miR-454-3p, hsa-miR-497-3p, hsa-miR-301b-3p, hsa-miR-615-3p, hsa-miR-668-3p, hsa-miR-3064-3p, hsa-miR-302a-3p, hsa-miR-373-3p,
hsa-miR-372-3p, hsa-miR-96-5p, hsa-miR-326, hsa-miR-431-5p, hsa-miR-330-3p, hsa-miR-195-3p, hsa-miR-302e, hsa-miR-15b-5p, hsa-miR-452-3p, hsa-miR-130a-3p, hsa-miR-301a-3p, hsa-miR-9-5p, hsa-miR-503-3p, hsa-miR-214-5p, hsa-miR-520d-5p, hsa-miR-1271-3p, hsa-miR-335-3p, hsa-miR-6504-3p, hsa-miR-520c-3p, hsa-miR-520b-3p

microRNA set: NONHSAG031973
